Organism: Rattus norvegicus
Source: Gene Ontology annotations
Aspect: biological process
Evidence codes: IMP mutant phenotype

Genes annotated directly (1):
- Mir21 (microRNA 21): involved in, IMP PMID:19043405

GO term: negative regulation of myofibroblast cell apoptotic process
Any process that stops, prevents or reduces the frequency, rate or extent of myofibroblast cell apoptotic process.
Identifier: GO:1904521
Synonyms: down regulation of MFB apoptotic process; down regulation of myofibroblast cell apoptotic process; down-regulation of MFB apoptotic process; down-regulation of myofibroblast cell apoptotic process; downregulation of MFB apoptotic process; downregulation of myofibroblast cell apoptotic process
Parent terms: is a negative regulation of apoptotic process; is a regulation of myofibroblast cell apoptotic process
Regulates: negatively regulates myofibroblast cell apoptotic process
